Organism: Rattus norvegicus
Source: Rat Genome Database disease ontology annotations
Evidence codes: ISO sequence orthology

Genes annotated directly (1):
- Atp5f1a (ATP synthase F1 subunit alpha): ISO from OMIM; ISO from ClinVar PMID:25741868

Disease: mitochondrial complex V (ATP synthase) deficiency nuclear type 4B
A mitochondrial complex V (ATP synthase) deficiency nuclear type 4 characterized by onset at birth of horizontal and vertical nystagmus, abnormal primitive reflexes, and tonus dysregulation, followed by fatal encephalopathy that has material basis in autosomal recessive inheritance.
Identifier: DOID:0070462
Synonyms: MC5DN4B; mitochondrial complex V (ATP synthase) deficiency, nuclear type 4B, encephalopathic type
Parent terms: is a autosomal recessive disease; is a mitochondrial complex V (ATP synthase) deficiency nuclear type 4
